regulation of transcription by glucose
Arabidopsis thaliana, Gene Ontology annotations

Any process involving glucose that modulates the frequency, rate or extent or transcription.

Identifier: GO:0046015
Parent terms: is a regulation of DNA-templated transcription
Child terms with annotated genes: negative regulation of transcription by glucose (1)
Aspect: biological process
Evidence codes: IBA biological aspect of ancestor

Genes annotated directly (1):
- AT5G40530 (S-adenosyl-L-methionine-dependent methyltransferases superfamily protein): involved in, IBA

Further genes annotated to more specific terms (1):
- GRH1 (GRR1-like protein 1)
